Disease: Behcet's disease
Species: Xenopus laevis
Database: Alliance of Genome Resources disease annotations
Description: An autoimmune disease that is characterized by mucocutaneous manifestations, including recurrent oral and genital ulcerations, ocular manifestations, especially chronic relapsing uveitis, and systemic vasculitis involving arteries and veins of all sizes.
Identifier: DOID:13241
Synonyms: Adamantiades-Behcet disease; Adamantiades-Behcet Diseases; BD; Behcet's Syndrome; Behcet disease; Behcet Syndrome
Parent terms: is a autoimmune disease of cardiovascular system; is a anterior uveitis; is a mouth disease; is a primary immunodeficiency disease; is a vasculitis; is a Hereditary Autoinflammatory Diseases; is a vascular skin disease
Evidence codes: IEA electronic annotation

Associated genes (80):
- sod1.L (superoxide dismutase 1 L homeolog): marker via orthology, IEA based on SOD1 (Hsa)
- tgfb1.S (transforming growth factor beta 1 S homeolog): implicated via orthology, IEA based on TGFB1 (Hsa)
- dhcr7.L (7-dehydrocholesterol reductase L homeolog): implicated via orthology, IEA based on DHCR7 (Hsa)
- edn1.L (endothelin 1 L homeolog): marker via orthology, IEA based on EDN1 (Hsa)
- cpb2.S (carboxypeptidase B2 S homeolog): marker via orthology, IEA based on CPB2 (Hsa)
- ace.L (angiotensin I converting enzyme L homeolog): implicated via orthology, IEA based on ACE (Hsa)
- mmp2.S (matrix metallopeptidase 2 S homeolog): marker via orthology, IEA based on MMP2 (Hsa)
- ikbkg.L (inhibitor of nuclear factor kappa B kinase subunit gamma L homeolog): implicated via orthology, IEA based on IKBKG (Hsa)
- irf8.S (interferon regulatory factor 8 S homeolog): implicated via orthology, IEA based on IRF8 (Hsa)
- tnfrsf1a.S (TNF receptor superfamily member 1A S homeolog): marker via orthology, IEA based on TNFRSF1A (Hsa)
- serpine1.S (serpin peptidase inhibitor, clade E (nexin, plasminogen activator inhibitor type 1), member 1 S homeolog): marker via orthology, IEA based on SERPINE1 (Hsa)
- cpb2.L (carboxypeptidase B2 L homeolog): marker via orthology, IEA based on CPB2 (Hsa)
- crp.2.L (C-reactive protein, pentraxin-related, gene 2 L homeolog): marker via orthology, IEA based on CRP (Hsa)
- edn1.S (endothelin 1 S homeolog): marker via orthology, IEA based on EDN1 (Hsa)
- irf8.L (interferon regulatory factor 8 L homeolog): implicated via orthology, IEA based on IRF8 (Hsa)
- il10.L (interleukin 10 L homeolog): implicated via orthology, IEA based on IL10 (Hsa) | marker via orthology, IEA based on IL10 (Hsa)
- crp.2.S (C-reactive protein, pentraxin-related, gene 2 S homeolog): marker via orthology, IEA based on CRP (Hsa)
- stat3.L (signal transducer and activator of transcription 3 gene 1 L homeolog): implicated via orthology, IEA based on STAT3 (Hsa)
- vdr.L (vitamin D receptor L homeolog): implicated via orthology, IEA based on VDR (Hsa)
- tlr2.S (toll like receptor 2 S homeolog): implicated via orthology, IEA based on TLR2 (Hsa) | marker via orthology, IEA based on TLR2 (Hsa)
- il18.L (interleukin 18 gene 1 L homeolog): implicated via orthology, IEA based on IL18 (Hsa)
- tnf.S (tumor necrosis factor S homeolog): implicated via orthology, IEA based on TNF (Hsa)
- dhcr7.S (7-dehydrocholesterol reductase S homeolog): implicated via orthology, IEA based on DHCR7 (Hsa)
- tnf.L (tumor necrosis factor L homeolog): implicated via orthology, IEA based on TNF (Hsa)
- cat.3.S (catalase, gene 3 S homeolog): marker via orthology, IEA based on CAT (Hsa)
- tlr2.L (toll like receptor 2 L homeolog): implicated via orthology, IEA based on TLR2 (Hsa) | marker via orthology, IEA based on TLR2 (Hsa)
- tgfb1.L (transforming growth factor beta 1 L homeolog): implicated via orthology, IEA based on TGFB1 (Hsa)
- serpine1.L (serpin peptidase inhibitor, clade E (nexin, plasminogen activator inhibitor type 1), member 1 L homeolog): marker via orthology, IEA based on SERPINE1 (Hsa)
- cfb.L (complement factor B L homeolog): marker via orthology, IEA based on CFB (Hsa)
- il1b.L (interleukin 1 beta L homeolog): marker via orthology, IEA based on IL1B (Hsa)
- cyp1a1.L (cytochrome P450 family 1 subfamily A member 1 L homeolog): implicated via orthology, IEA based on CYP1A1 (Hsa)
- cat.2.L (catalase, gene 2 L homeolog): marker via orthology, IEA based on CAT (Hsa)
- cd40lg.L (CD40 ligand (TNF superfamily, member 5, hyper-IgM syndrome) L homeolog): marker via orthology, IEA based on CD40LG (Hsa)
- hmox1.S (heme oxygenase 1 S homeolog): marker via orthology, IEA based on HMOX1 (Hsa)
- tlr3.L (toll like receptor 3 L homeolog): marker via orthology, IEA based on TLR3 (Hsa)
- fut2.L (fucosyltransferase 2 (H blood group) L homeolog): implicated via orthology, IEA based on FUT2 (Hsa)
- il6.L (interleukin 6 L homeolog): marker via orthology, IEA based on IL6 (Hsa)
- sod1.S (superoxide dismutase 1 S homeolog): marker via orthology, IEA based on SOD1 (Hsa)
- il21r.S (interleukin 21 receptor S homeolog): implicated via orthology, IEA based on IL21R (Hsa)
- vim.S (vimentin S homeolog): implicated via orthology, IEA based on VIM (Hsa)
- vwf.L (von Willebrand factor L homeolog): implicated via orthology, IEA based on VWF (Hsa)
- mbl2.L (mannose binding lectin 2 L homeolog): marker via orthology, IEA based on MBL2 (Hsa) | implicated via orthology, IEA based on MBL2 (Hsa)
- ctla4.S (cytotoxic T-lymphocyte associated protein 4 S homeolog): implicated via orthology, IEA based on CTLA4 (Hsa)
- ptpn22.L (protein tyrosine phosphatase non-receptor type 22 L homeolog): implicated via orthology, IEA based on PTPN22 (Hsa)
- cd40lg.S (CD40 ligand (TNF superfamily, member 5, hyper-IgM syndrome) S homeolog): marker via orthology, IEA based on CD40LG (Hsa)
- il6.S (interleukin 6 S homeolog): marker via orthology, IEA based on IL6 (Hsa)
- slc11a1.L (solute carrier family 11 member 1 L homeolog): implicated via orthology, IEA based on SLC11A1 (Hsa)
- ifng.S (interferon gamma S homeolog): marker via orthology, IEA based on IFNG (Hsa)
- il1b.S (interleukin 1 beta S homeolog): marker via orthology, IEA based on IL1B (Hsa)
- cyp1a1.S (cytochrome P450 family 1 subfamily A member 1 S homeolog): implicated via orthology, IEA based on CYP1A1 (Hsa)
- adipoq.L (adiponectin, C1Q and collagen domain containing L homeolog): marker via orthology, IEA based on ADIPOQ (Hsa)
- il21r.L (interleukin 21 receptor L homeolog): implicated via orthology, IEA based on IL21R (Hsa)
- tnfrsf1a.L (TNF receptor superfamily member 1A L homeolog): marker via orthology, IEA based on TNFRSF1A (Hsa)
- vim.L (vimentin L homeolog): implicated via orthology, IEA based on VIM (Hsa)
- adipoq.S (adiponectin, C1Q and collagen domain containing S homeolog): marker via orthology, IEA based on ADIPOQ (Hsa)
- nos3.L (nitric oxide synthase 3 L homeolog): implicated via orthology, IEA based on NOS3 (Hsa)
- mmp9.2.S (matrix metallopeptidase 9 gene 2 S homeolog): marker via orthology, IEA based on MMP9 (Hsa)
- vegfa.L (vascular endothelial growth factor A L homeolog): marker via orthology, IEA based on VEGFA (Hsa)
- stat4.L (signal transducer and activator of transcription 4 L homeolog): implicated via orthology, IEA based on STAT4 (Hsa)
- proz.L (protein Z, vitamin K-dependent plasma glycoprotein L homeolog): implicated via orthology, IEA based on PROZ (Hsa)
- cat.2.S (catalase, gene 2 S homeolog): marker via orthology, IEA based on CAT (Hsa)
- cat.3.L (catalase, gene 3 L homeolog): marker via orthology, IEA based on CAT (Hsa)
- il10.S (interleukin 10 S homeolog): implicated via orthology, IEA based on IL10 (Hsa) | marker via orthology, IEA based on IL10 (Hsa)
- fas.S (Fas cell surface death receptor S homeolog): marker via orthology, IEA based on FAS (Hsa)
- cat.L (catalase, gene 1 L homeolog): marker via orthology, IEA based on CAT (Hsa)
- fut2.S (fucosyltransferase 2 (H blood group) S homeolog): implicated via orthology, IEA based on FUT2 (Hsa)
- cfb.S (complement factor B S homeolog): marker via orthology, IEA based on CFB (Hsa)
- crp.4.L (C-reactive protein, pentraxin-related, gene 4 L homeolog): marker via orthology, IEA based on CRP (Hsa)
- vdr.S (vitamin D receptor S homeolog): implicated via orthology, IEA based on VDR (Hsa)
- vegfa.S (vascular endothelial growth factor A S homeolog): marker via orthology, IEA based on VEGFA (Hsa)
- mmp9.2.L (matrix metallopeptidase 9 gene 2 L homeolog): marker via orthology, IEA based on MMP9 (Hsa)
- ctla4.L (cytotoxic T-lymphocyte associated protein 4 L homeolog): implicated via orthology, IEA based on CTLA4 (Hsa)
- ifng.L (interferon gamma L homeolog): marker via orthology, IEA based on IFNG (Hsa)
- hmox1.L (heme oxygenase 1 L homeolog): marker via orthology, IEA based on HMOX1 (Hsa)
- itga2.L (integrin subunit alpha 2 L homeolog): implicated via orthology, IEA based on ITGA2 (Hsa)
- il18.S (interleukin 18 gene 1 S homeolog): implicated via orthology, IEA based on IL18 (Hsa)
- f5.L (coagulation factor V (proaccelerin, labile factor) L homeolog): implicated via orthology, IEA based on F5 (Hsa)
- mmp9.S (matrix metallopeptidase 9 gene 1 S homeolog): marker via orthology, IEA based on MMP9 (Hsa)
- crp.L (C-reactive protein, pentraxin-related L homeolog): marker via orthology, IEA based on CRP (Hsa)
- vim.2.L (vimentin, gene 2 L homeolog): implicated via orthology, IEA based on VIM (Hsa)
